microRNA set: response to silicon dioxide (GO:0034021)
Species: Rattus norvegicus
Database: miEAA, GO Annotations indirect mature

microRNAs (1):
- rno-miR-145-5p
